Gene set: pou3f4
Organism: Homo sapiens
Source: Harmonizome dataset GeneRIF Biological Term Annotations
Set type: biological term
Association: gene-biological term associations from literature-supported statements describing functions of genes
Measurement: association by literature curation
POU class 3 homeobox 4. This gene encodes a member of the POU-III class of neural transcription factors. This family member plays a role in inner ear development. The protein is thought to be involved in the mediation of epigenetic signals which induce striatal neuron-precursor differentiation. Mutations in this gene are associated with X chromosome-linked nonsyndromic mixed deafness. [provided by RefSeq, Dec 2012] (NCBI Entrez Gene Database, 5456)

Genes (2):
- GJB6 (gap junction protein beta 6)
- POU3F4 (POU class 3 homeobox 4)
